ubiquitin-dependent protein catabolic process (GO:0006511)
Caenorhabditis elegans, WormEnrichr library GO Biological Process AutoRIF

Set type: genes linked to the term through PubMed papers that mention both

Genes (14):
cdc-48.1 cdc-48.2 ced-9 cul-3 figl-1 mbk-2 mei-1 mel-26 ppfr-1 ppfr-4 pph-4.1 ubxn-3 unc-45 ZK1128.7
